Set: breast ductal carcinoma
Species: Homo sapiens
Database: Harmonizome dataset DISEASES Text-mining Gene-Disease Association Evidence Scores
Description: A breast carcinoma that derives_from the lining of milk ducts. (Human Disease Ontology, DOID_3007)
Set type: disease
Association: gene-disease associations from automated text-mining of biomedical literature
Measurement: association by text-mining

Genes (245):
ERBB2, PGR, ESR1, TP53, EGFR, KRT5, CDH1, MUC2, MUC1, KRT14, MUC5B, KRAS, KRT8, NRAS, PIP, MUC6, BRCA1, HRAS, CCND1, IGHG3, KRT7, KRT20, BRCA2, SMAD4, ANAPC13,
KLK3, FAM50A, CD24, CD34, NUSAP1, DEPDC1, FBXO39, CDKN2A, CDX2, PCNA, AR, FAP, KIAA1671, SULF2, NUDT2, SHCBP1, RHOXF1, HERC4, SMUG1, MUC4, ADAM9, GPRASP1, RNF17, SYP, SFN,
RIOK3, PTGS2, HGF, MIR21, CHGA, LRRC15, CTNND1, PABPC4, PITPNM3, MMP11, PPP3R1, SYNJ2BP, RNF43, GPR139, CD44, CTSD, S100P, SEMA4F, STAT5A, RREB1, HBA2, CLTCL1, PLAU, DMKN, VASH1,
SULT1E1, PLXNA3, FSCN3, HBA1, CTNNB1, CD68, HSD17B1, HSD17B1P1, AJUBA, FSCN2, RHBDF1, TBX1, RASSF1, GABRP, MET, NUCKS1, CADM4, EZR, PDPN, TFF1, HSD17B12, ITIH5, NKX2-1, NEK2, VEGFA,
RRM2, PRLR, ADAMTS16, PSCA, KIF4A, DVL1, CEP55, SULF1, PTEN, FSCN1, PLXNA2, BIRC5, MSLN, PGRMC2, DACT1, LRRFIP1, MMP2, ACKR3, RBBP7, MKI67, TOP2A, HS3ST2, IDH2, NRG4, MMP9,
PRKD1, TYMP, ZNF135, PPFIA1, MFGE8, SLC2A1, CDH2, CCNK, NOP53, CCNI, SNAI1, BCL9L, SLC16A4, TNC, HELLS, RASGRP3, RHOBTB2, EPCAM, UBE2T, ACTR2, DUSP6, SLC16A3, GSTP1, PRB3, H4C15,
H4C2, H4C8, ENO2, H4C9, H4C11, H4C1, H4C12, H4C3, H4C5, H4C4, H4C6, H4C14, ANXA8, H4C16, H4C13, CAV1, ACVR1C, HDAC1, PRKCI, PLAUR, CBX7, FHIT, STS, COL11A1, CTDSPL,
ASPN, ABCC11, CXCL12, TRPM7, CACYBP, CETN2, PITX2, DNAJB6, ACP3, MRC2, S100A9, HOXB9, RUNX3, CLDN7, CD8B, AMACR, IDH1, VMP1, ATP2A3, PTTG1, TAP1, SLC39A6, PRKACB, TRAF4, F8,
CTHRC1, ERBB3, PSPH, S100A7, CST6, UVRAG, CD2BP2, CLDN6, HOXD10, REG4, TAGLN2, MAP1LC3B, BAX, RAB5A, MAX, PDP1, ANGPTL2, MMAB, NDE1, FFAR4, ADAM23, SCGB3A1, MIR197, ESRRG, TNFAIP6,
NRG3, WWOX, NOTCH1, CLDN18, ANXA11, SERPINH1, EGFL7, DLEC1, MMP13, GLI1, AKT1, SYCN, LIN9, SGTA, FBXO42, GRN, TAF1C, SCGB1D1, CSMD1, ISL1
